Organism: Pseudomonas aeruginosa PAO1
Source: Gene Ontology annotations
Aspect: biological process
Evidence codes: IEA electronic annotation

Genes annotated directly: involved in, IEA (9):
- PA3933 (choline transporter)
- PA5094 (ABC transporter ATP-binding protein)
- PA5095 (ABC transporter permease)
- betT1 (choline transporter BetT)
- PA5376 (ABC transporter ATP-binding protein)
- PA5291 (choline transporter)
- PA5378 (hypothetical protein)
- PA5377 (ABC transporter permease)
- PA5388 (hypothetical protein)

Further genes annotated to more specific terms (1):
PA1491

GO term: amine transport
The directed movement of amines, including polyamines, organic compounds containing one or more amino groups, into, out of or within a cell, or between cells, by means of some agent such as a transporter or pore.
Identifier: GO:0015837
Parent terms: is a nitrogen compound transport
Child terms with annotated genes: ethanolamine transport (1)
